Organism: Homo sapiens
Source: DISEASES (Jensen lab), experiments channel; confidence from 1 to 5

Genes annotated directly: confidence 2, TIGA (11):
SARM1, VMA12, C9orf72, POLDIP2, TNFAIP1, IFNK, TMEM97, SEBOX, IFT20, VTN, MOB3B

Genes annotated directly: confidence 1, TIGA (27):
- ABHD14A (abhydrolase domain containing 14A)
- ABHD14B (abhydrolase domain containing 14B)
- ADGRD1 (adhesion G protein-coupled receptor D1)
- CAMTA1 (calmodulin binding transcription activator 1)
- COLGALT1 (collagen beta(1-O)galactosyltransferase 1)
- GPR62 (G protein-coupled receptor 62)
- IDE (insulin degrading enzyme)
- IQCF1 (IQ motif containing F1)
- IQCF2 (IQ motif containing F2)
- IQCF3 (IQ motif containing F3)
- IQCF5 (IQ motif containing F5)
- ITGA9 (integrin subunit alpha 9)
- KIF11 (kinesin family member 11)
- MAP1S (microtubule associated protein 1S)
- MOBP (myelin associated oligodendrocyte basic protein)
- NIBAN3 (niban apoptosis regulator 3)
- NLK (nemo like kinase)
- OPCML (opioid binding protein/cell adhesion molecule like)
- PARP3 (poly(ADP-ribose) polymerase family member 3)
- PCBP4 (poly(rC) binding protein 4)
- RAN (RAN, member RAS oncogene family)
- RPSA (ribosomal protein SA)
- RRP9 (ribosomal RNA processing 9, U3 small nucleolar RNA binding protein)
- SLC13A2 (solute carrier family 13 member 2)
- SLC25A38 (solute carrier family 25 member 38)
- SLC46A1 (solute carrier family 46 member 1)
- UNC13A (unc-13 homolog A)

Term: amyotrophic lateral sclerosis
A motor neuron disease that is characterized by muscle spasticity, rapidly progressive weakness due to muscle atrophy, difficulty in speaking, swallowing, and breathing.
Identifier: DOID:332
Synonyms: ALS; AMYOTROPHIC LATERAL SCLEROSIS, TYPICAL; bulbar motor neuron disease; Charcot disease; Gehrig's disease; Gehrig disease
Parent terms: is a spinal cord disease; is a MOTOR NEURON ATROPHY; is a TDP-43 Proteinopathies
